ZNF786 (zinc finger protein 786)
Homo sapiens, ChIP-Atlas target genes

Method: ChIP-seq peaks within 1 kb of the transcription start site, averaged over public experiments; at most 1,000 genes are listed

Genes ranked by mean peak score (1000):
NPAS4, XKR7, IQSEC3, MTRNR2L2, MTRNR2L8, HTR5A, RAB37, CELSR3, INSM2, GLRA1, CPLX2, L1CAM, CHGB, BARHL1, EPHA10, PCNA, GDAP1L1, ZFYVE27, RANBP3, SST, HES3, SLC39A3, MAPK8IP2, HPCA, HBQ1,
HEMK2, VWC2L, SLC25A21, SNAP25, LHFPL5, GCFC2, ANKRD36C, ABCA3, ANKRD36, H4C12, RBM28, PTPRS, MMP24, NTSR2, IKZF3, EVI5, VGF, OGDHL, KDM3A, SNRPB2, GRM1, CDIP1, CHRNB2, DTD2, ABCC6,
PLEKHM3, E2F6, SLC35A3, RBM45, CCDC92B, PRMT5, SAYSD1, SCGN, DHDDS, PET117, KAT14, RNF130, ESYT3, CYB5R4, GINS1, CHRM4, CC2D1A, BRME1, GTF3C3, ZNF337, PRKDC, MCM4, RMND5A, FANCL, NPPB,
FMNL3, MFF, HDAC4, PSMF1, SPOP, POLR2J3, TIGD1, SEZ6, SCFD1, EIF4E2, CYCS, IPO4, PTPRN, SLC7A6OS, PRMT7, NOB1, DIABLO, SNRPD1, KANSL3, GTF2H2C, GTF2H2, TM9SF1, STK4, PMS2, KCNK12,
AIMP2, AP3S2, SLC12A5, MED23, FAM227B, DTWD1, TINF2, RPS15A, LTV1, BCL7B, AATF, VPS29, STX16, RAD9B, HEATR5A, AIP, DHRS4L2, DDX18, MIA2, RABGGTA, NHLRC1, CEP295, WASHC2C, TMEM181, LOC112694756,
UTP11, NBPF1, HECTD1, MRPL21, IGHMBP2, DNAJC6, ZSCAN30, THOC3, C10orf88, AARS2, TEFM, CDCA7, WDFY1, NEURL2, CTSA, TCFL5, ODC1, PGBD5, CASC3, MRPS18C, HELQ, DNAJC11, NPRL2, CYB561D2, FAM177A1,
LEMD3, VPS16, PCED1A, EIF4A3, ENOSF1, SF3B6, FAM228B, CNPY3, NDUFAF5, ESF1, EFCAB13, ZNF2, NOL11, SRSF6, RANBP2, NXF1, MRPL44, ATP5MC3, ZC3H6, GMCL1, HAUS4, ATIC, USP42, RWDD1, LCLAT1,
IRF9, DHRS4, CISD1, VTA1, NOC3L, NMBR, LRRC59, CCDC107, PRKRA, PJVK, NUF2, H4C11, CWC25, ANK1, CPQ, RFC1, MRPL53, KRR1, DDX19B, CBFB, PSMD3, RRN3, PDHB, ZNF473, VRK3,
RPL31, GPN1, CCDC121, ARFGAP3, UBE2Q1, THUMPD1, MOB4, ZNF451, TUBGCP3, SLC25A10, NDUFS7, CRLS1, ZNF292, TSEN15, RPS7, UCP2, PSME3, CCNL1, USP40, SRRM3, NET1, EIF3CL, EIF3C, COPS7A, POLR3E,
PALB2, NME1-NME2, NME1, DCTN5, TMEM106B, DCP1A, TTC32, NGDN, GEMIN2, GARS1, CRBN, DNTTIP2, TOMM34, SGF29, RPL5, LOC389831, ALG1, PHF20, NUBP1, CCDC43, SPAG4, RTF2, RPS3, RNASEH1, NUDT15,
BRMS1L, WDR35, NR1D1, NDUFAB1, KATNA1, GMNN, SRFBP1, POLR1B, CSTF1, CDK5RAP1, AURKA, ZCCHC7, MCOLN1, WDR43, TMEM242, NSUN5, FANCA, ANKAR, CKLF-CMTM1, CKLF, CHEK1, VRK2, NME6, LUC7L, KDM8,
DCLRE1C, COMMD1, CDC16, SF3A3, POLE4, NOL7, GTF2H2C_2, BBS5, NCOA5, USPL1, OXA1L, HMGB1, ZSCAN25, SRSF2, SRP54, RARS1, MRS2, MFSD11, DNAJA2, CENPA, ATP5F1E, UCKL1, TMEM169, PGRMC2, PECR,
EIF2D, TBC1D32, PSMA6, LSM2, IFT70B, PSMB5, NAGK, COPS8, THUMPD3, HACD3, TRMT61B, THUMPD2, MTIF2, KAT5, GID8, DIDO1, DDX1, ZNF23, TRMT6, TMEM230, SHQ1, RBM12, MCM8, MARCHF4, CPNE1,
SNRPB, SDHAF3, NCAPG, TAF1B, NEU4, FITM2, DHX40, ACYP2, H4C15, H4C14, CRNKL1, CFAP61, TEX14, RAD51C, POLR1H, NAGA, MTMR2, EDEM2, DCPS, CLCN7, PMS1, ORMDL1, MTF2, TRPC4AP, HM13,
UGGT1, DPY19L4, CCNC, AXIN2, TOB1, PSMD7, NOP14, GRK4, AQR, TBC1D13, NUCLEOLIN, ZNF501, ZNF391, SOS1, SNX17, RPS3A, NOP9, MRPL3, EIF2B4, EFTUD2, DHRS1, DNAAF19, AHI1, SETD6, MBIP,
AAR2, WTAP, TOMM5, SOD2, RPS10-NUDT3, RPS10, TTPAL, PRORP, PPP2R3C, KIF2A, VCPKMT, NUP62, LRP2BP, IL4I1, COQ7, CIMIP6, ATF5, ANKRD37, CCDC66, TRDMT1, ORC2, EXOC6B, DCLRE1B, CUL9, AP4B1,
SNRPG, LRIF1, SAMHD1, RIOK2, MXD1, MSL2, DHRS4L1, USP37, TRMT10C, RFC4, RBBP9, MRPS5, MRPL58, CNOT9, THNSL1, SCAPER, RPL27, NSFL1C, ITGB3BP, FRG1, EFCAB7, SCAND1, RPL10A, PIK3R3, MRPL45,
DYNLRB2, GINS3, CTNNB1, IFT70A, RRP15, PHOSPHO2, EIF2B3, CCDC28A, CFAP210, WFDC3, TMEM18, PCID2, MRPL33, IARS1, DNTTIP1, CUL4A, ZNF248, MST1, CLN3, C6orf136, TANGO6, SLBP, SF3B5, SAR1B, NFE2L2,
G2E3, DCAF10, UBE2D3, TBL3, PTDSS1, MTERF3, DPY30, COX18, COG7, CISD2, TTI1, TRIM37, STAT1, RPRD1B, EPM2A, WDR36, TRIM44, SLX1B, SLX1A, PNN, MRPL19, LAMP1, FGFBP3, BOLA2B, BOLA2-SMG1P6,
BOLA2, SLC30A6, PKP4, NRL, HUS1, DCAF11, CCT4, ATP5MC2, TOP3B, TBC1D19, TATDN3, STRN, REX1BD, NSL1, EAPP, ANKRD46, RGPD8, RGPD5, PIKFYVE, ZNG1B, BCL7C, AGPS, ZCWPW1, SNX29, RPP21,
RNF14, MKS1, MEPCE, INO80B, EIF2S2, CANT1, C14orf119, BUD13, ACIN1, VPS45, USP30, TTC14, SURF6, PEDS1-UBE2V1, PEDS1, NOL10, C5orf24, ATP5MJ, ZBTB45, SCAND3, NANP, DRG2, RPS15, RBM18, MRRF,
CITED2, ABCB6, VPS35L, STMN3, LOC100287896, LIPT2, ZCCHC3, RSL1D1, PHF3, MPHOSPH10, MCEE, GTF3C6, GOSR2, CNPPD1, SUPT7L, SLC4A1AP, PTPN1, PDE4C, ZNF343, WDR11, STEAP1, SNAP47, SMIM13, RBM34, JMJD4,
UNC80, TRIP4, TMEM186, TCAIM, PMM2, LONP1, GDAP1, CCDC126, CATSPERD, ARL6IP1, RIOK1, PSMD14, CAGE1, ZSCAN12, PPM1G, ITFG2, TRA2B, PDRG1, NOP58, MTERF1, HMGCS1, EBAG9, DNAH14, CCDC83, ATR,
APMAP, RPTOR, NUP133, NR1H2, NDUFB7, MRPS23, ZNG1E, ZNG1C, ZC3H15, PSMA1, NUP153, KCTD13, GUF1, ABT1, ZKSCAN8, SMG1, CMTR2, CD274, ZNF487, VARS2, TTLL4, TTC27, TRMU, POLR3B, PIGF,
PDIA5, MYH7B, GSS, CRIPT, ATP6V1G1, PAQR4, NAA20, DOHH, CUL5, ACAD9, TGOLN2, MTX2, LATS1, IMPDH2, H4C3, FRA10AC1, DEF6, DDRGK1, ARL14EP, ZMPSTE24, RBL1, MRPL27, H4C4, EME1, CUL7,
SUMF1, PDP2, MPHOSPH6, ABCF1, SUGP2, PPM1D, H4C2, DTWD2, COA1, ARMC6, NDUFS3, KBTBD4, PIGO, FMNL2, C15orf61, ANKRD36B, TASOR, TAOK2, RPL37, RALGAPA1, INTS12, GSTCD, DHX16, CERS6, ARPC3,
SPG11, RABL2B, PPP1CB, MOCS3, IDH3B, HEATR3, H2AX, ESCO1, DPM1, CD320, TMEM208, SRSF1, RPS6, RDH14, FBXL9P, GTF3C4, FUCA2, EXOSC3, DDX31, ZNG1A, AOX1, ADI1, ZNHIT6, ZNFX1, PSMB2,
PPP1R3C, ITPRID2, COCH, TAF3, RGPD6, LONP2, HASPIN, GZF1, CNTRL, CDK5RAP3, C5, ACSL3, ABCC11, ZBTB35, NDUFA12, KIAA1586, GSTA4, ERGIC3, CDKN2B, ZNF300, TPH2, THAP9, SEC31A, PPP1R3D, POLR3D,
HIRIP3, FBXO33, FAM217B, DSN1, STT3B, SLTM, RNF149, PNPO, MMADHC, FAM185A, ZSCAN26, VPS52, RPS18, GAS2L3, FBXO30, EEF1AKMT1, CD8A, WDR89, STIP1, SPC25, MAFB, KLF11, GPR6, DCTN1, C15orf40,
ZNF26, UQCC1, TP53I3, SLC25A28, RPLP1, EXD1, EPHX2, DUS2, DDX28, CHP1, RMND1, INTS2, HSPE1-MOB4, HSPE1, HSPD1, HIBCH, ASNSD1, ASDURF, DCPH1, XRN2, TUBG2, RPL37A, RPGRIP1L, RAMAC, QTRT2,
ORC5, FTO, COMMD8, CCDC191, BBS1, CYB561D1, BIRC2, AK2, UBE4A, SLC39A10, PSMC5, NUP107, KLHL36, FTSJ3, FAN1, CZIB, BCLAF1, TRIAP1, TRAPPC12, TMX4, TIPARP, MICU2, ICE2, COA3, CNTD1,
CDC27, USP14, TACO1, PUM2, MRPS26, ESD, ZNF621, SRPRB, SELENOT, SCRT2, SCAF11, RUVBL1, PDSS2, MRPS15, SLC60A2, GOPC, SLX9, EEFSEC, CCR7, BRK1, TRIM26, XRCC5, UQCRC2, HEATR5B, GPATCH11,
FBXL17, E2F3, DYNC2LI1, YEATS4, TTI2, SEZ6L2, CNBP, CHCHD2, ASPHD1, TMX3, EZH1, CCDC102B, SF3A2, PLEKHJ1, ITCH, H4C5, CSE1L, ZNF410, TRMO, MAGOHB, FBXL12, FAAP20, ZNF184, NEMF, CAMLG,
AKR1B1, RPF2, FAM133B, DYNC1I2, RIMOC1, C1D, ZNF232, ZNF133, WWOX, PSTK, POLDIP3, MRNIP, LPIN3, HNRNPH1, HLTF, FYCO1, BLOC1S5, ZSWIM1, UBOX5, UBE2L3, UBAP2L, SPNS1, SEC23B, PPT1, KAAG1,
INO80C, H3C3, FASTKD5, ERLEC1, DCDC2, LTAP1, ASB3, YAE1, STX18, STK38, PEX39, ACSL6, USP4, PSMC3IP, PHF1, L3HYPDH, KIF18B, KAT7, JKAMP, ZNF780B, TASP1, KIFAP3, GPN2, SUMF2, SELENOI,
RIF1, MIS18BP1, HPS3, ADGRF3, ZNF891, ZNF10, TSGA10, POLR3F, MKLN1, METTL1, LRP6, EEF1AKMT3, DZANK1, C2orf15, SLC35F6, PRR3, OSGIN2, GNL1, DNAJC24, DCDC1, ATF2, CLK1, AVPI1, TXNDC9, LCA5,
TSLIG3B, EXOSC6, EIF5B, DDX19A, CWC22, CRH, ANKRD26, SEC61A2, PYURF, PIGY, HERC3, GTF2H4, UMPS, NHEJ1, RAB18, PTPRA, PRDX1, PCYOX1, NUTM2E, NFATC4, MRTFB, MAP1LC3B, FBXO31, DGAT1, ZNF84,
SNRPC, PPIL3, NIF3L1, KIFC1, HERC5, CDPF1, THG1L, RNF146, FER, ALG10B, TBCD, SLC25A3, GXYLT1, MSH2, FDXR, DYNC2I1, ARRDC2, TUFM, SH2B1, NFU1, MRPS31, MAVS, ACTR5, RAB5IF, GORASP2,
YARS2, SLC25A46, SFI1, MORN2, KLHL20, DHX57, CCDC138, ARLN, ATP5F1B, ASAH2B, TRAM1, TNPO1, MRPL38, GPRC5B, AP3S1, UTP3, TTC4, REXO5, PMPCB, PCNX4, NMNAT1, LZIC, GJA10, ERI2, SLC36A4,
ETFDH, CDH24, C4orf46, ATG16L1, TBC1D15, PSMD9, MRPS35, MOGAT1, HPD, COMMD2, ZCWPW2, SNAPC5, MINDY2, QTMAN, EXD2, CLN5, AZI2, TRIM25, TMEM14A, TMEM138, SMIM15, SIRT4, PGGT1B, NAE1, H2BC15
